Relations of Homo sapiens ELP4 in curated interaction databases, through Pathway Commons

ELP4 interacts with AARSD1 (BioGRID) [PMID 33961781]; AFF1 (BioGRID) [PMID 35831314]; AFF4 (BioGRID) [PMID 35831314]; ATP2A2 (IntAct/BioGRID) [PMID 30021884]; BAG5 (BioGRID) [PMID 33961781]; BAZ2A (IntAct/BioGRID) [PMID 30021884]; CBX6 (IntAct/BioGRID) [PMID 21282530]; CDH1 (BioGRID) [PMID 25468996]; CENPV (HPRD) [PMID 11714725]; CIAO1 (BioGRID) [PMID 23891004]; CIAO2B (BioGRID) [PMID 23891004]; CLIP1 (BioGRID) [PMID 34079125]; DCAF15 (BioGRID) [PMID 31452512]; EAF1 (BioGRID) [PMID 35831314]; EGFR (BioGRID) [PMID 28065597]; ELL (BioGRID) [PMID 35831314]; ELP1 (IntAct/BioGRID/HPRD) [PMID 11714725, 19834596, 22854966, 22939629, 26261306, 35831314]; ELP2 (IntAct/BioGRID/HPRD) [PMID 11714725, 19834596, 22854966, 22939629, 26344197, 35831314]; ELP3 (IntAct/BioGRID) [PMID 19834596, 22854966, 22939629, 33961781, 35831314]; ELP5 (IntAct/BioGRID) [PMID 22854966, 33961781, 36617428]; ELP6 (IntAct/BioGRID) [PMID 22854966, 26186194, 28514442, 33961781, 36617428]; FCGRT (BioGRID) [PMID 33961781]; GBF1 (BioGRID) [PMID 31519766]; GPR75 (HPRD) [PMID 11714725]; H3C13 (HPRD) [PMID 11714725].
ELP4 interacts with H3C14 (HPRD) [PMID 11714725]; H3C15 (HPRD) [PMID 11714725]; HINFP (BioGRID) [PMID 17577209]; HNF4A (BIND) [PMID 14988562]; HSPA1A (BioGRID) [PMID 33961781]; HSPA1B (BioGRID) [PMID 33961781]; HSPA1L (BioGRID) [PMID 33961781]; HSPA2 (BioGRID) [PMID 33961781]; HSPA4 (BioGRID) [PMID 33961781]; HSPA7 (BioGRID) [PMID 33961781]; HSPA8 (BioGRID) [PMID 33961781]; ID2 (BioGRID) [PMID 26735018]; KBTBD4 (BioGRID) [PMID 33417871]; KIFBP (BioGRID) [PMID 33961781]; MAPK14 (HPRD) [PMID 11714725]; MBD3 (BIND) [PMID 14633992]; MLLT1 (BioGRID) [PMID 35831314]; MMS19 (BioGRID) [PMID 22678362]; NUP43 (BioGRID) [PMID 26912792]; PHLPP1 (BioGRID) [PMID 33397691]; PIPOX (IntAct/BioGRID) [PMID 26186194, 28514442, 33961781]; POLR2A (HPRD) [PMID 11714725]; PPP1CC (BioGRID) [PMID 23080069]; PPP2R5E (BioGRID) [PMID 33961781]; PTGES3L-AARSD1 (BioGRID) [PMID 33961781].
ELP4 interacts with RECQL4 (BioGRID) [PMID 29229926]; RNF123 (BioGRID) [PMID 29676528]; SF3B3 (BioGRID) [PMID 26344197]; SHMT2 (BioGRID) [PMID 22658674]; SRP68 (BioGRID) [PMID 22863883]; STUB1 (BioGRID) [PMID 33961781]; VPS33A (BioGRID) [PMID 29778605]; VPS33B (BioGRID) [PMID 29778605].
ELP4 is in a complex with ELP1 (IntAct/CORUM) [PMID 11714725, 14681455, 17320508, 22854966]; ELP2 (IntAct/CORUM) [PMID 11714725, 14681455, 17320508, 22854966]; ELP3 (IntAct/CORUM) [PMID 11714725, 14681455, 17320508, 22854966]; ELP5 (IntAct/CORUM) [PMID 14681455, 17320508, 22854966]; ELP6 (IntAct/CORUM) [PMID 14681455, 17320508, 22854966].